Set: PMC8168470-Table 5.Xlsx-Casp-1 GSDMD Up-GSE50096-muscle2w
Species: Homo sapiens
Database: Enrichr library Rummagene signatures
Study: PMC8168470, GSE50096
Set type: gene sets mined from supplementary tables of open-access papers
Resource: https://rummagene.com/

Labelled up (10):
- LMNA (lamin A/C)
- GSTO1 (glutathione S-transferase omega 1)
- LAMC1 (laminin subunit gamma 1)
- ALDOC (aldolase, fructose-bisphosphate C)
- SDC4 (syndecan 4)
- MMP14 (matrix metallopeptidase 14)
- ADAM8 (ADAM metallopeptidase domain 8)
- AREG (amphiregulin)
- MMP9 (matrix metallopeptidase 9)
- NUCB2 (nucleobindin 2)
